arginine biosynthetic process
Mus musculus, miEAA, miRPathDB GO Biological process mature

microRNAs (1):
- mmu-miR-653-5p
